Disease: Leber congenital amaurosis 6
Species: Xenopus laevis
Database: Alliance of Genome Resources disease annotations
Description: A Leber congenital amaurosis that is characterized by early photophobia, hypermetropia less than +7 diopters, and visual acuity in the range of 20/400 to count fingers and has material basis in mutation in the RPGRIP1 gene on chromosome 14q11.
Identifier: DOID:0110329
Synonyms: LCA6
Parent terms: is a autosomal recessive disease; is a Leber congenital amaurosis
Evidence codes: IEA electronic annotation

Associated genes (2):
- rpgrip1.S (RPGR interacting protein 1 S homeolog): implicated via orthology, IEA based on RPGRIP1 (Hsa)
- rpgrip1.L (RPGR interacting protein 1 L homeolog): implicated via orthology, IEA based on RPGRIP1 (Hsa)
